GO term: positive regulation of lymphocyte proliferation
Species: Canis lupus familiaris
Database: Gene Ontology annotations
Description: Any process that activates or increases the rate or extent of lymphocyte proliferation.
Identifier: GO:0050671
Synonyms: up regulation of lymphocyte proliferation; up-regulation of lymphocyte proliferation; upregulation of lymphocyte proliferation
Parent terms: is a positive regulation of mononuclear cell proliferation; is a regulation of lymphocyte proliferation; is a positive regulation of lymphocyte activation
Regulates: positively regulates lymphocyte proliferation
Child terms with annotated genes: positive regulation of B cell proliferation (19); positive regulation of natural killer cell proliferation (2); positive regulation of T cell proliferation (46)
Aspect: biological process
Evidence codes: IEA electronic annotation

Genes annotated directly (3):
- FGF10 (fibroblast growth factor 10): involved in, IEA
- IL12B (interleukin 12B): involved in, IEA
- IL12A (interleukin 12A): involved in, IEA

Further genes annotated to more specific terms (59):
NFATC2, MIF, IL21, PYCARD, TLR9, PTPN22, TNFSF13B, CD274, FADD, BST1, TNFSF4, IL15, PTPRC, ANXA1, A0A8I3NB07, BCL2, CLCF1, JAK2, SASH3, CD28, CD6, HMGB1, ICOSLG, IL6, IL2RA,
AIF1, IL12RB1, CD38, CD80, IRS2, CD40LG, BMI1, CD276, IL1A, CD86, ZP4, IL1B, IL4, TFRC, IL18, LEP, EPHB2, CCR2, IGF2, TNFSF13, IGFBP2, RASAL3, NCK1, TNFRSF13C, SLAMF1,
HAVCR2, NCK2, HLA-DMB, A0A8I3PIW2, PDCD1LG2, IL23A, TGFBR2, ZP3, GPR183
